Organism: Canis lupus familiaris
Source: Gene Ontology annotations
Aspect: biological process
Evidence codes: IBA biological aspect of ancestor; IEA electronic annotation

Genes annotated directly (3):
- ABHD17A (abhydrolase domain containing 17A, depalmitoylase): involved in, IBA; IEA
- ABHD17C (abhydrolase domain containing 17C, depalmitoylase): involved in, IBA; IEA
- TANC1 (tetratricopeptide repeat, ankyrin repeat and coiled-coil containing 1): involved in, IBA; IEA

Genes annotated directly: involved in, IEA (13):
ABHD17B ADAM10 DACT1 DVL1 EPHA7 GRID1 IL1RAPL1 NRP2 PLPPR4 PSEN1 RPS6KA5 SEMA3F WNT5A

Further genes annotated to more specific terms (47):
ARHGAP33, ARHGAP44, ARHGEF15, CAPRIN1, CAPRIN2, CBLN1, CDK5, CDK5R1, CPEB3, CUX2, DBNL, DOCK10, EPHA4, FAM107A, GNA13, GRID2, IL1RAP, INS, IQSEC2, LRFN4, LRP4, LRRC4B, LRRK2, LZTS3, MAP1B,
NAE1, NECTIN3, NEDD8, NEURL1, NGEF, NLGN1, PPFIA2, PPP1R9B, PRICKLE1, PRNP, PTK2B, PTPRS, RAC3, RHOG, RTN4, S1PR2, SEMA4C, SHANK3, SRCIN1, TANC2, UBE2M, VPS35

GO term: regulation of postsynapse organization
Any process that modulates the physical form of a postsynapse.
Identifier: GO:0099175
Synonyms: regulation of postsynapse organisation; regulation of postsynapse structure
Parent terms: is a regulation of synapse organization
Regulates: regulates postsynapse organization
Child terms with annotated genes: regulation of dendritic spine morphogenesis (17); regulation of postsynapse assembly (19); regulation of dendritic spine maintenance (4); regulation of postsynaptic density organization (10)
